Organism: Mus musculus
Source: Enrichr library MGI Mammalian Phenotype 2017
Set type: genes associated with a phenotype

Genes (12):
- Rab38 (RAB38, member RAS oncogene family)
- Dct (dopachrome tautomerase)
- EDDM3A
- Lyst (lysosomal trafficking regulator)
- Slc24a5 (solute carrier family 24, member 5)
- Tyr (tyrosinase)
- Dtnbp1 (dystrobrevin binding protein 1)
- Kdm8 (lysine (K)-specific demethylase 8)
- Tyrp1 (tyrosinase-related protein 1)
- Pitx3 (paired-like homeodomain transcription factor 3)
- Mitf (melanogenesis associated transcription factor)
- Vps33a (VPS33A CORVET/HOPS core subunit)

Gene list: MP:0005102 abnormal iris pigmentation
